# negative regulation of presynapse assembly

Organism: Homo sapiens
Source: Gene Ontology annotations
Aspect: biological process
Evidence codes: IEA electronic annotation

Any process that stops, prevents or reduces the frequency, rate or extent of presynapse assembly.

Genes annotated directly (1):
- DKK1 (dickkopf Wnt signaling pathway inhibitor 1): involved in, IEA

Identifier: GO:1905607
Synonyms: down regulation of presynapse assembly; down regulation of presynapse biogenesis; down regulation of presynaptic terminal assembly; down-regulation of presynapse assembly; down-regulation of presynapse biogenesis; down-regulation of presynaptic terminal assembly
Parent terms: is a negative regulation of synapse assembly; is a regulation of presynapse assembly
Regulates: negatively regulates presynapse assembly
